endocytic iron import into cell
Macaca mulatta, Gene Ontology annotations

Uptake of iron into a cell via binding to an extracellular receptor, which is internalized by endocytosis.

Identifier: GO:0140298
Synonyms: iron import into cell by endocytosis
Parent terms: is a receptor-mediated endocytosis; is a iron import into cell
Aspect: biological process
Evidence codes: IBA biological aspect of ancestor; IEA electronic annotation

Genes annotated directly (2):
- TFR2 (transferrin receptor 2): involved in, IBA; IEA
- TFRC (transferrin receptor): involved in, IBA
